SIBVL(WBbt:0004978)
Caenorhabditis elegans, WormEnrichr library Anatomic Associations WormBase 2018

Set type: genes associated with an anatomical structure

Genes (20):
acr-15, acr-16, ceh-17, ceh-24, cho-1, coel-1, dop-2, glr-5, grk-2, hlh-16, inx-12, inx-9, rig-6, syg-1, tmc-1, unc-17, unc-42, unc-7, unc-9, vab-8
